GO term: urogenital system development
Species: Rattus norvegicus
Database: Gene Ontology annotations
Description: The process whose specific outcome is the progression of the urogenital system over time, from its formation to the mature structure.
Identifier: GO:0001655
Parent terms: is a system development; is a animal gross anatomical part developmental process
Child terms with annotated genes: prostate gland development (55); cloaca development (2)
Aspect: biological process
Evidence codes: IBA biological aspect of ancestor; IDA direct assay; IEA electronic annotation; IEP expression pattern; IMP mutant phenotype; ISO sequence orthology; ISS sequence or structural similarity

Genes annotated directly (12):
- Nkx3-1 (NK3 homeobox 1): involved in, ISO
- Osr1 (odd-skipped related transcription factor 1): involved in, ISS; IBA; ISO
- Osr2 (odd-skipped related transcription factor 2): involved in, IBA
- Lhx1 (LIM homeobox 1): acts upstream of or within, ISO | involved in, ISS
- Ephb3 (Eph receptor B3): involved in, IEA; ISO
- Ephb2 (Eph receptor B2): involved in, IEA; ISO
- Pax8 (paired box 8): involved in, ISS; IEA; ISO
- Acvr1 (activin A receptor type 1): acts upstream of or within, IMP PMID:11376112
- Pax2 (paired box 2): acts upstream of or within, ISO | involved in, ISO
- Foxb1 (forkhead box B1): involved in, ISO
- Srd5a1 (steroid 5 alpha-reductase 1): involved in, IEP PMID:8584033
- Amh (anti-Mullerian hormone): acts upstream of or within, IDA PMID:11376112

Genes annotated directly: acts upstream of or within, ISO (6):
- Crkl (CRK like proto-oncogene, adaptor protein)
- Pbx1 (PBX homeobox 1)
- Hells (helicase, lymphoid specific)
- Gata2 (GATA binding protein 2)
- Acd (ACD, shelterin complex subunit and telomerase recruitment factor)
- Nog (noggin)

Further genes annotated to more specific terms (54):
Ahr, Anxa1, Ar, Bmp4, Cd44, Crip1, Ctnnb1, Cyp19a1, Cyp7b1, Esr1, Esr2, Fem1b, Fgf10, Fgfr2, Fkbp4, Foxa1, Frs2, Gli1, Gli2, Gli3, Hoxa10, Hoxa11, Hoxa13, Hoxa9, Hoxb13,
Hoxd13, Id4, Igf1, Igf1r, Mmp2, Notch1, Plag1, Plaur, Prlr, Psap, Psapl1, Ptch1, Pten, Rara, Rarg, Rln1, Rxra, Serpinb5, Sfrp1, Shh, Smarcc1, Sox9, Stat5a, Tnc, Tp63,
Ube3a, Wdr77, Wnt11, Wnt5a
